HDAC2 (histone deacetylase 2) (part 6 of 10)
Homo sapiens, GTRD 20.06

Method: at least one ChIP-seq meta-cluster of the factor in the promoter, -1000 to +100 bp from the transcription start site

Bound genes, continued:
NUP153, GNG8, TMEM82, DGCR8, ARMC10, UBA6-DT, TSPOAP1-AS1, TMEM125, ANKRD36BP2, SCLY, RN7SKP238, CD44, KCNJ5, RNF41, ENSG00000232879, ENSG00000278893, RBFA, C20orf144, AMN1, RFWD3, SMIM12, FRRS1, ENSG00000249149, CEMIP, ENSG00000253455,
RPL21P100, NPRL2, AC004771.3, ENSG00000237868, CASP4, AC061975.4, ENSG00000271072, NR2F1, MED16, RNA5SP112, ST6GALNAC1, RN7SL688P, ENSG00000213772, ENSG00000280426, WWC2-AS2, CCNI2, LGALS3, DAP3, TSC1, CD44-DT, NDUFA3, KCNK6, Z83851.1, ENSG00000233858, TMEM14C,
RYR1, ENSG00000259577, RCAN3, MRPL38, ENSG00000271560, ALDH5A1, RPL22P20, BACE2, PPP1R12A-AS1, ADAMTS9-AS2, MCUB, MKX, ENSG00000277496, F10, ESYT3, GPR26, LOC124900204, AL034397.2, CBFB, CASP1P2, ATL1, AC051619.6, MIR223HG, AC080078.1, AL049594.1,
NENFP1, EXOSC7, URI1, RNU1-5P, XRCC2, ENSG00000255207, RHEB, PLEKHG3, TTYH2, TRIM15, ENSG00000235813, AL445647.1, MICOS10-DT, MOSPD2, ZNF181, WAPL-DT, BCKDHA, SMCR8, MMRN2, LOC122526780, TNIK, ENSG00000253683, H3C10, LMNA, DPH5,
UBL3, AC090229.1, AC002091.1, MTHFD2L, EML5, LINC02093, MBLAC2, LINC01411, ENSG00000249673, ENSG00000278909, ENSG00000237510, ENSG00000270299, MCM4, INMT-MINDY4, CARM1, AC009478.1, DDX27, GNA15-DT, ENSG00000280020, HIVEP2, HEATR3, ENSG00000277311, ZNF747, AC005324.5, DDX11,
ZNF669, ENSG00000259285, DAG1, NUDCD3, SKIDA1, METTL1, AACS, NCOA3, MAX, AC011676.1, AC131649.1, TTC23L, RBM7, ENSG00000249345, MSRB2, IDS, VPS33B, ENSG00000266904, MYOF, TTC21B, ENSG00000260932, LINC01180, BCL2L10, AL590867.1, AP001160.3,
TRAF1, ENSG00000224032, ELOB, CDC123, ENSG00000234922, LINC02547, DNAAF8, ATP11C, FAM120AOS, KGD4, SLC16A9, AP000347.2, ASF1A, ENSG00000236797, ECPAS, CACUL1, LOC105371129, PPP6C, PSMB4, LINC00494, HRC, ENSG00000257094, FBXW5, EIF2B4, VN1R2,
FBXL14, LINC01531, AC011511.3, SLC30A6, NEK5, AF001548.1, ENSG00000283549, FBXO10, HNRNPDL, MIR3124, MIR7157, IL4I1, SYT8, FGR, EEF1G, SNORD36A, N4BP3, ENSG00000225156, GSTO3P, RPSA, AC087222.1, AL731563.3, QRSL1, MT-ATP6, DISP3,
USP54, PCSK6, NMBR, XPO5, AC140725.1, ENSG00000233609, PMAIP1, MT-TP, PCM1, SFR1, GFY, ENSG00000271101, MEI1, PASK, CD276, ENSG00000236352, ENSG00000214881, ZNF624, TRMT1L, NYAP1, ENOPH1, CRIP2, DHRS4, TIMM22, BRINP2,
HDAC9, RASGRF1, LOC645967, ENSG00000267336, LINC01251, TSC22D1-AS1, LOC124904535, SMIM10L1, ENSG00000229989, ZNF596, MIR3116-2, CNN1, IFT57, ENSG00000203855, FAXC, PSMC1P3, AC009961.1, VAMP3, RNU6-1, TEX26-AS2, GRM4, AC005856.1, FLNB, CTSZ, CMBL,
ENSG00000280160, PORCN, ANKRD11-DT, MIR548AX, ACTBP14, SACM1L, AL080276.2, IRX5, PDZD4, NOL9, SHOC1, CPN1, SNRPA1, SKA2, SLC7A7, TRMT9B, ELAPOR1, FYTTD1, TMEM127, CYP2W1, PRKCSH, GRINA, RNF14, SMURF2, AKT2,
ISCA2, ENSG00000283679, LOC127814295, TMOD1, ASB7, FGFR1OP2, TRAF3IP2, PCSK7, HPS5, RPS18P5, PPP6R3, WDR72, MAGEL2, GAD1, PANK3, ARPC1B, LOC105379699, MINDY2-DT, LMBR1, LYRM4-AS1, LOC124902338, C1orf35, SLC1A1, NFU1, ENSG00000267333,
CHMP6, NDOR1, MTERF4, AHI1-DT, PDE6G, PIP4K2C, ENSG00000243193, SCG3, AC131934.1, SLC7A11, LINC02167, AC019211.1, DDX59, VPS28, RTN2, ID3, FAM20C, LOC105379230, IGF2BP2, LINGO2, RPUSD4, ZNF503, MIR567, SUN2, AC008280.3,
PIP5K1A, UCHL1-DT, ENSG00000280097, NIM1K, PSMD9, RNA5SP280, RNVU1-2, ZNF768, ZNF594-DT, MAP3K20, FCRL6, CAPN1, DSG2-AS1, ZNF284, TDH, AC004969.1, SNTG2-AS1, ENSG00000283196, HINT3, GOLGA4, MRPS21P5, POLR2LP1, AC009654.1, RN7SL570P, RNU6-389P,
RAB39B, ZBTB37, ENSG00000231210, ARID5A, ENSG00000259372, SRSF3, ASCC1, SLC19A4P, ENSG00000282827, FASTKD4, RHOQ, ENSG00000278995, AC005863.1, ENSG00000256377, FANCE, KRT18P26, PAK2, USP22, ZNF460-AS1, ENSG00000259441, ENSG00000262962, UGT2B4, TRMT13, DUTP4, LINC01970,
SMOX, ENSG00000233871, MVB12A, ATP5F1D, RASSF3, NFIL3, ENSG00000188185, ZNF724, AC022447.6, AC092941.2, CCDC24, AC132938.1, ENSG00000267174, ZNF511, ENSG00000203706, PGGT1B, CHTF18, KRTAP5-14P, AL132712.2, ENDOG, CRYBG2, KLRG2, ZP3, PCDHGB2, MIR148B,
SCPEP1, ENSG00000225741, SERAC1, ENSG00000232412, ENSG00000211674, RN7SKP16, PCDHAC2, HIST2H2AA3, RPS5P5, ISOC2, BAZ1A, MRPL54, FLJ46284, AC004257.1, FHIT, AKR1C3, ENSG00000280417, BRCC3, ARPIN, DCP2, ENSG00000260905, AJAP1, LOC122455340, BEND3, MT-ND1,
TPSP1, AC010487.3, TRAK2, LINC00933, SPATA12, AC008687.2, ENSG00000271918, ENSG00000230913, WT1-AS, SDSL, GCAT, RNVU1-6, SPATA17, CILK1, SAFB, AC022146.2, CHML, MYBL1, TMEM65, LINC02882, MIR548F4, POLR3F, ZNF552, LINC02723, ALPK2,
CPXM1, ACRBP, SCLT1, FBXL3, TMEM223, SNHG26, HMBOX1, FDFT1, PPT2-EGFL8, UTRN, ARHGEF25, PLK4, ENSG00000232498, WDR59, DUSP15, ENSG00000249599, ENSG00000279284, PHOSPHO1, NEDD1, MCM8, DAZAP2, SLC46A2, TEFM, TMPRSS7, ENSG00000273249,
ENSG00000236146, ENSG00000249069, PDGFC, TRIT1, RN7SL284P, AC117383.1, MIR548G, LOC124900316, ENSG00000258380, ACAP1, PEX11B, HYOU1, YWHAG, SGTB, ARX, TMEM192, ENSG00000271428, LINC01495, CDK4, THADA, LINC00479, NKG7, AL445623.1, WNT2B, FBXO34,
RESF1, NUS1, ENSG00000226054, ENSG00000283142, TNFRSF10B, RNF7, GTF2A1-AS1, SPX, ENSG00000278593, NCAN, GGCTP1, ENSG00000267733, C15orf40, USP34, ZNF70, AC124067.1, DIDO1, HLF, AL645939.4, MTURN, FBN3, LZTS3, ZNF546, TUT7, PHPT1,
LINC00540, ZNF101, Z93930.2, LACTB, REDIC1, TRMT10A, ENSG00000246263, AC100778.3, ANKRD13A, EXO1, TLE4, KLC3, EPAS1, NFIA-AS1, MMP11, RASSF8, AC009119.2, TP53BP1, COX7A1, ZBTB39, AP003064.1, AC011491.3, ACADM, ATP6V1A, EFNB3,
EGR1, PDCD11, RIPOR3, HNRNPH1, ICA1, MALL, AFG3L2, RPL24, MYBPC1, ENPP5, NAA30, LIN7C, ENSG00000215146, LYRM2, CCDC102B, FGFR3, NRGN, LINC01179, MRPS18B, SYT11, DKK3, TAF10, EOLA2-DT, ENSG00000279414, ENSG00000259171,
CCZ1P1, GPR35, ENSG00000279237, MINAR2, FNBP1L, KIF6, EPB41L2, LINC00945, HIP1R, GALNT8, ACLY, ANTKMT, OSTCP1, LOC101928557, SERPINI1, LOC124903931, ENSG00000234927, PCNX1, FAM107B, MIR5688, HADHA, TP53INP2, RCBTB2, SH3TC2, LINC01809,
ENSG00000280734, LOC107984807, ABI3BP, RN7SKP119, LY96, IGHV7-34-1, ENSG00000259060, LOC124900433, RNA5SP181, CLEC1A, DR1, MIR5694, TRAF4, ISL2, ABR, ATG16L2, ARSF, MGAT2, GALE, KRT89P, AL450003.1, USP51, PHTF2, FAM13C, XYLT1,
CIZ1, AC093732.1, SLAMF7, ARIH2OS, ZNF473, C2orf15, SYCE1L, BRIP1, SCOC, PTPRD, SLC41A1, AC025580.3, MAP7D2, C19orf47, ARFGEF3, PCED1B, ENSG00000237298, METRN, EMD, UGT1A6, ZSWIM1, KRTDAP, AC018529.1, KDM8, TBC1D9B,
KRT8P39, LOC124900247, SLC35D2, ENSG00000272789, LINC02343, TRPM8, SUPV3L1, BDKRB1, B3GAT3, SEPTIN7P13, UBAP1, RTN1, SRSF11, ENSG00000249514, SPRY1, ENSG00000252192, KDELR1, GBA1LP, TPP1, LYRM1, ENSG00000167774, PLA2G1B, CERS2, ENSG00000237329, RAB26,
ENSG00000255864, AC084030.1, SLC30A10, ENSG00000228108, CDCA3P1, ENSG00000279587, RTBDN-AS1, SNORD27, ZNF664, SREK1IP1, LATS1, SMIM5, LIPT2, ENSG00000280326, ENSG00000257319, ZNF814, CALCRL, SYN2, LINC01844, NIFKP1, RNA5SP89, GOT1-DT, AC008764.7, AL358472.4, AC100791.2,
ZNF610, ZNF566-AS1, AC012368.1, AAGAB, HSPA13, CBX8, AQP11, RING1, GOT2, ENSG00000256742, HDX, IGF2-AS, ENSG00000279166, MIR218-2, ENSG00000232354, MCIDAS, GTF3C1, TJAP1, SEPHS1P6, ADNP, AL592295.4, TCF19, DDX49, TRGJP, WNT3A,
H2BC12, ITLN2, TRIM25, ENSG00000258404, CRACDL, TAF3, RBM6, DST, MYOZ2, TPD52L2, MASP2, CES3, BLOC1S3, OASL, PPFIBP1, LTV1, ZNF234, PRDM16, AL391421.1, AP001178.1, GPI, RAET1L, ZNF385D, IGLJ5, ENSG00000270177,
AL138686.1, CSNK1G2, E2F6, IBTK, ENSG00000187103, AL021578.1, XPNPEP2, AC115989.1, TTC9B, MAT1A, SERPINB13, CT66, RABGAP1L-DT, CCZ1B, ATP5MJ, FTH1, AC012313.9, CREBL2, ENSG00000230402, FGF14-IT1, SOWAHC, ZNF771, SYNE3-AS1, TMEM8B, FBN2,
LOC124900313, ECI2-DT, DMAP1, UBE2Q2P13, PIGO-AS1, TSPAN4, RPS3AP25, ENSG00000242759, ENSG00000197099, SLC45A4-AS1, AC092800.1, ZBTB1, SALL2, KIF3B, NCAPG2, BPIFB2, FOXA1, SNORD41, ZNF321P, RNF216P1, BEND6, CEP250, CCDC122, PXMP2, TLCD3B,
LINC01635, RALB, USF2, PAX8-AS1, AC007036.1, DPY19L1, RNU5E-9P, MUSTN1, RN7SL184P, LINC02126, DCAF6, SNHG32, MINDY4, DLK1, HEXA-AS1, DGKG, ENSG00000251301, BICD1-AS1, XIRP2, SMYD5, BUB3, ZNF738, SOCS1, ELAC1, C9orf163,
RNU6-8, MAMDC2-AS1, AC007953.1, CNIH1, PMFBP1, ZSCAN29, SUGT1P4-STRA6LP, OLFM2, DAW1, ENSG00000229204, NDUFA12, MAPRE2, AC016586.1, ENSG00000280155, RNASEH2C, ENSG00000257005, H3C1, KIF14, ENSG00000235550, ICA1L, TPRXL, ENSG00000260170, LINC01585, C1GALT1C1, ZNF667,
C17orf67, PHB2, RNU6-1331P, ZNF142, AL583805.2, MIR6871, H2AC7, ENSG00000235663, IDH1, HMGB1P50, LINC00229, ELOVL5, DLL1, OR2F2, LINC02285, CUZD1, AC124301.1, ENSG00000224666, ACSS1, KLRG1, PTAR1, CCNG2P1, TIGD1, ALKBH8, GNL3,
ENSG00000239503, NYAP2, ZNF605, NCAPD3, MLPH, LCN2, ENSG00000255734, ENSG00000251461, TRPA1, PDLIM3, PREX1, WDR43, KDM1A, MIR3150BHG, LOC105370802, AC091965.1, ENSG00000237004, UBE2R2, AC098934.4, MIR6771, ARL6IP5, TPH2, CSRNP1, ENSG00000226355, RNU4-47P,
SDHAP4, ENSG00000248587, DRAP1, PRKAG2, ENSG00000227925, UCN2, VAV3, FOLR1-AS1, ZNF623, ENSG00000270993, DRC10, BTBD9, ENSG00000218018, ZNF528, JSRP1, ENSG00000228242, ANXA2R-AS1, C6orf47, SCARNA16, SNX8, MRPL53, ENSG00000267583, NMNAT1, LINC01567, TIMM50,
NOSTRIN, ZFP28-DT, EMP2, ANKRD53, NPC2, LINC00648, TMEM233, FLII, ENSG00000229407, MRPL50, ATE1, LINC01603, ZBTB5, H1-5, AC004233.1, ENSG00000270969, ENSG00000214110, LRRIQ1, YIPF7, LINC00533, ENSG00000271343, ENSG00000227893, PRDM4, LRPPRC, PRR13,
TMEM242, MON2, ZEB2-AS1, DENND5B-AS1, HSCB, ENSG00000272762, HNRNPA3P8, ENSG00000254680, STX1B, VPS39, LPAR2, NFAM1, TBC1D24, WDR88, ENSG00000279840, STC2, PGM2, LDHB, RPL5P33, LOC339685, INTS7, CFAP184-OT1, PIGB, PPIAP57, LINC01409,
ENSG00000204872, ALK, SFMBT2, KPNB1, AL138689.1, ANKHD1-DT, FABP5P3, TWSG1-DT, UGT2B10, SUSD6, ENSG00000271377, AC110716.1, GUK1, ENSG00000280387, GNA12, ELL, ENSG00000265168, PRG2, ARHGAP31, ENSG00000278324, HTR7, GREM1-AS1, INSM1, SRP14, CLDN23,
PTPRH, TYSND1, USP48, ST6GAL1, ZFP36L1, LOC112268276, FBF1, ENSG00000260209, SLC34A1, TRAV22, GZMM, CHRNG, BTG2, ENPP7P10, M1AP, JAKMIP2, WBP11P1, ZNF726, VPS33A, AC073657.1, TRBV5-1, MS4A3, SPAG5, AGBL2, ANTXR1,
IL15RA, CYP4F26P, ISYNA1, HOXD3, RNA5SP324, RNU6-1243P, ZCCHC24, EVC, NBPF12, MATCAP1, PTPRO, TEX14, ETV4, AC005828.3, ARL8A, ENSG00000232101, KCNN4, ENSG00000231827, LINC00639, ENSG00000272921, ENSG00000260608, DHH, ENSG00000257847, ENSG00000260909, LINC01484,
ENSG00000283525, SNORD118, CERK, AP3D1, RPS3A, AC135371.1, IL40, HMGB1P7, ENSG00000220804, B3GNT5, ENSG00000229694, NDC80, CDC34, AC009630.2, ENSG00000267314, ADCYAP1R1, ENSG00000255471, TNRC18, LINC00336, MATN1-AS1, PDXDC2P, FRMPD1, AC011374.1, RRAGC-DT, MGAT5,
RBM12B, NLRP3, ENSG00000224082, PLCXD1, SLC39A13-AS1, PLXNC1, GARIN2, ENSG00000245552, SLITRK5, UNKL-AS1, CEP76, SGPL1, SLC1A2, LHFPL3, AC074032.1, THOC2, THUMPD1, AC109460.1, MIR1587, ENSG00000280446, CHRNA2, ZC3H14, ANKZF1, RNU6-663P, TENT5C,
RBL1, SNORA77B, ENSG00000205579, GHR, AC016027.3, LINC03011, AC104260.1, ZNF793, AGFG2, ENSG00000267188, PIGU, ENSG00000278896, PPP2R5B, SPEG, ENSG00000263482, TDRD1, RB1, ENSG00000230658, ZNF341, SRPX2, RPL23AP42, ENSG00000183169, LOC105371899, ENSG00000280157, ENSG00000215440,
PPARGC1A, MT-ND3, CTDP1-DT, ENSG00000255198, AC087276.2, TNFRSF17, ENSG00000253225, LOC101928087, AP1S3, ECHDC3, EIF5A2, MUCL3, ENSG00000237382, KARS1, LTBP2, NOAZFP, IL12B, LRRN4, CCNY, ENSG00000224465, TLN2-AS2, DCBLD1, MYO1G, DCXR, PMPCB,
ENSG00000235431, MNMIP1, BCRP2, KIF23, PELP1, KRT8P7, EMX2, SP5, RNU6-745P, HCG4P8, HDHD5-AS1, AC068418.1, CEL, MRPS23, CLPX, ARHGEF40, SDS, ENSG00000234477, SORCS3, ZNF256, LOC284788, ENSG00000259367, OTULINL, MBD6, MAP3K10,
CUL3, WDR45B, LRP10, ZBTB47, SIPA1L3, RNF13, ITIH2, PCDH15, RBM23, IRF6, RCL1, AL158834.1, ENSG00000237174, ENSG00000270330, SS18, ANKRD20A5P, CACNA2D2, PPP1R42, ZZEF1, PVRIG, ENSG00000249852, ENSG00000260101, AC090826.2, MANBAL, GNG12-AS1,
AC099524.1, MIR8059, ITM2A, ENSG00000266950, DENND6A, SCUBE3, SIRT3, SEMA4A, SRRM2, LOC100422687, MRPL49, LINC02202, ENSG00000225675, TRIM56, NOX4, LMX1B, AC020558.1, AL135910.1, RPL32P30, CSNK2A2, ADD2, ZNF41, CLDN1, ITPRIPL1, ABHD16A,
SP9, BX322557.1, ENSG00000217195, RNPC3-DT, OPA1, C6orf136, PSORS1C2, LINC00921, ACTR2, ENSG00000257097, LOC101928881, SKP2, FXYD5, NMUR2, ANKRD17, ENSG00000232455, CCNI, AC009656.1, AC064799.2, TSG101, MARCKS, PTCD2, RAD18, AL590666.3, KXD1,
GLA, PLEKHM3, RN7SKP106, RN7SL788P, PC, PLEKHG2, AL137802.2, NPHP3-AS1, RTCB, MIR539, KCNK1, PSD2-AS1, PFDN2, PPM1M, TM7SF2, MICB, RPL10, SLEAR, NUP88, EML4, ENSG00000276678, ENSG00000242162, LINC02070, LTBP1, PALLD,
DCUN1D1, NDUFAF2, EID2B, LMAN1L, AL592430.2, AC100793.2, HIVEP1, ENSG00000232675, ERICH3, CDX1, MANEA, ADRA2C, OXGR1, MIR210HG, MIR4780, SPN, C1QL4, RPL36AP14, ZSWIM7, ENSG00000230104, RBM5, ENSG00000254860, HSPA1A, MMEL1-AS1, STX17,
PXDNL, LOC124900414, CCDC28A-AS1, AC007193.1, RPE65, PUM2, BMP4, PRMT2, AL352984.1, RPL36A-HNRNPH2, ZNF619, MZT2A, TMEM164, LAMA5, FTLP9, P4HA3, MAFG, MED1, GART, TVP23B, HRH1, AC131254.2, CSTP2, NODAL, AL645941.1,
ZNF382, AC100791.3, PAIP2B, RP2, GDF5, ENSG00000224059, TRAM2-AS1, AL121761.1, CGB1, SYNJ2BP, AL121917.2, CMC2, ARHGAP5, PLPP5, ADHFE1, B3GNT4, GAS2L2, FHIP1B, TPRN, LINC01448, RN7SL420P, ENSG00000250400, HPRT1, ZC3HAV1, ZSCAN16-AS1,
GPR61, AC136628.1, DYNLL2, HNRNPF, GPR21, TBX1, ENSG00000219298, ENSG00000241690, AL078605.1, PRDM10, TRPV2, NMT1, ENSG00000234688, LOC105374971, NDUFAF5, ANKRD40, ENSG00000256708, ENSG00000226068, CEP83, OR3A1, ENSG00000237453, AC020978.4, PNPLA6, PRH1-PRR4, GJB6,
CYP2E1, THOP1, RN7SL633P, MIR646, CFAP157, ENSG00000273654, KDM5C, DHFR, AC015845.2, AC016405.1, RN7SKP216, ST3GAL6, KILH, BSX, DUS4L, PTPN1, RBFOX2, ENSG00000227671, AL139327.2, MTMR9, ACSS2, AC005789.1, AL121988.1, ENSG00000267760, PLXNA4-AS2,
TERC, PYY, PHF8, MFGE8, USP31, ENSG00000278886, SUZ12, PRTFDC1, GUCY1B1, CAV2-DT, FSTL5, SNORD2, PLP1, ATP8B2, LRP5, CTC1, AP2B1, MRPS34, ERVW-1, ENSG00000241651, ENSG00000281039, ENPP2, KIF18A, ENSG00000269473, MAPKAPK3,
AL049840.5, JAG2, AC025437.3, ENSG00000111780, REEP4, COX6CP13, ENSG00000259137, FBXO16, C1orf122, AP3B2, HIBCH, ENSG00000234383, ADAMTS19, TAS2R1, FOXK1, GUCY1A1, CDH8, MARK3, ENSG00000212127, CALCR, ADGRE3, SCML2, CTF1, PHIP, LINC01694,
ENSG00000226570, CD163L1, ENSG00000223546, AL513304.1, HIRIP3, U8, BCAS1, CHID1, BCAP29, RPS6KC1, ISCA1, FAM117B, ENSG00000283064, SHISA2, FAM156A, CYP4B1, LINC01280, MTND5P23, ACER1, DLG4, SNX18, FEM1A, PSMD7, LOC124904362, UFD1,
MIR659, MIR3120, DDX60, SERF1AP1, AC107976.1, DYM, RPL31P50, AL392023.1, MCPH1-DT, HSPA5, C1QTNF9B, CIB4, TUFT1, ENSG00000249286, ENSG00000278382, SNORA63, LOC102723831, XRCC1, MEGF6, AC022706.1, NCF4, TSPOAP1, PHB1, HBZP1, MRPL45,
RCC2P5, TIMM29, ENSG00000280359, RIDA, PHF20, LMF1-AS1, YWHAH, LOC101929470, AL627171.1, AL357172.1, NUDT5, RNU7-124P, ENSG00000225138, AGO4, RNA5SP221, DHX57, RN7SL65P, AC005828.2, TREX1, AC012307.1, DOCK1, RNU6-300P, ENSG00000223946, AL139099.4, LINC02851,
GAST, PCBP2-OT1, PSMC3IP, ZFP2, SEZ6L2, TTC5, ZNF580, SYP, TMEM33, SERPINB1, LINC03023, C1orf216, ALDOA, ENSG00000264772, PSPH, ENSG00000213770, ZNHIT6, LOC124900460, RFX1, TRIB2, ENSG00000275675, AC091053.1, AC016168.1, AC133552.5, MIR1302-5,
MYCBP, MAGI2-AS3, AC090692.1, DNAH17, H4C4, HELZ2, TASP1, ENSG00000228782, RNU6-35P, PTPN2, RNU6-1340P, ENSG00000235042, AIRIM, DUSP26, ATOH8, RAB6C, ADM, MSL3, EIF4E1B, IRS1, ENSG00000225475, RAB33B-AS1, AC003986.1, NPLOC4, ENSG00000225253,
DDX11L17, DIO2, RPSAP54, ENSG00000218676, ENSG00000188985, AL353803.2, PCMTD1, PTRHD1, CFAP91, HAR1B, ENSG00000264345, AC112907.3, SAMTOR, ENSG00000254633, ENSG00000218198, KDSR, HEXB, ENSG00000213362, CXXC5, CMPK2, ENSG00000277527, MTMR4, DHX16, COL6A4P1, SFT2D3,
ENSG00000278013, ENSG00000258417, AC093677.2, WRAP73, GCGR, KRT10, AC136475.2, IGSF3, ZNF852, YY1AP1, ENSG00000141028, GPR171, NIPA1, RPTOR, CARHSP1-DT, MT2A, TMEM170A, AL390066.1, ZFP62, OXA1L-DT, ENSG00000227952, ENSG00000250684, ENSG00000232220, MIR3192, ADCY10,
AL137796.1, NMRAL2P, BMS1P4, IQCH, QPCT, MIR4646, FUBP3, SMPD4, FAM157A, CARS1, ENSG00000233487, CLUL1, TARID, CHST4, PITPNB, TENT5A, MATR3, AL592166.1, AL359710.1, FHOD3, NECAP2, ARHGAP11B-DT, SLC2A3, ENSG00000233124, GPHN,
MIR1224, ENSG00000234607, LAMTOR5, MIR4470, ENSG00000279879, CXCL12, SLC35G1, SH3BP4, LOC124902013, TNFSF11, SLC25A14, NFS1, ZNF529-AS1, GDPGP1, ENSG00000253428, DOT1L, FAM187A, GP1BB, KAT2B, ENSG00000250309, SSR1P2, ENSG00000270874, HACD3, COPE, PISD,
AKIRIN1, PGAP3, ALDH1A2, ABCC13, ATG5, DSCAM-AS1, ENSG00000220347, PSME2P3, AL157392.3, RNU1-77P, PAX8, ENSG00000250343, SEMA3E, SIRT5, PDLIM2, MIR149, AL355490.2, ENSG00000283143, GPS1, C1orf54, GLIPR1L1, ZNF593, NPTN, SLC25A3, GARNL3,
DENND3, ENSG00000215790, TSN, ZNF559-ZNF177, IL12A, ENSG00000239995, ENSG00000188460, RNF224, RNU6-526P, CFAP90, LCT, AC093074.1, VGLL4, AC008764.5, DNAJA1, LINC00052, AC016737.2, CCDC188, PRRG4, RPS15AP25, MORC3, ENSG00000233825, RNF19A, PTGDR2, ALDH3A1,
RAB5A, CS, CASC9, ENSG00000282804, ABRAXAS2, RNU7-103P, CCDC144CP, SMIM30, ENSG00000226239, KCTD11, MAF, PCED1B-AS1, SC5D, FAM91A1, MNT, SOX11, ENSG00000258675, PSMB8, BET1, AP005482.2, AC020743.1, ENO1-AS1, SNRPBP1, PYROXD2, MGST1,
C3orf18, TRPC6P3, ALOX12B, AC013480.1, ENSG00000281938, GLIS2-AS1, SPRYD4, HDAC11, CLEC11A, ANKRD17-DT, EP400, CDK5R1, EPHB4, SYNPO2L-AS1, AL022323.5, ENSG00000272801, RPRML, POLR2F, ENSG00000262481, FARP2, NASP, PGD, ENSG00000258017, PYCARD-AS1, SPOP,
RPL26L1, BNIP3L, C14orf93, ENSG00000279511, ENSG00000249307, AC018761.2, AC078777.1, BRPF3, RNF24, KRT18P43, CCDC28B, ENSG00000268643, ENSG00000004866, TEKTIP1, KRABD3, AC008264.2, HSD17B1-AS1, KLF3, ENSG00000276470, DACT1, BCO2, HLX-AS1, ALDH6A1, NRSN2, LINC02901,
RPL39P28, PUDP, RAF1P1, LINC-PINT, CACFD1, CNPY1, KDSR-DT, OR7E35P, ENSG00000278045, GPC3, TUBGCP6, MIR608, ARHGEF39, IPMK, RUSF1, ENSG00000225673, AC103876.1, ENSG00000229782, ZNF549, CCDC57, RPL21P13, STX6, TENT5B, TRMT2B, MYO18B,
SNORD1A, MPHOSPH9, IGFN1, ROPN1L, IRF2, DHX30, TXNL1, NUCB1, MTMR1, ENSG00000266891, SLC16A12, ENSG00000231032, RPL26, AP000821.1, LOC124906209, SLC7A8, MSMO1, NTPCR, BDNF-AS, DERL1, PID1, ENSG00000267168, AC025287.2, SUSD4, MACROD2-IT1,
SP7, ENSG00000277859, KCNQ3, CAPN3, LINC02870, ENSG00000270008, TPH1, ENSG00000255725, ARFIP1, AL139124.1, HSD11B1, ENSG00000279289, HCG25, COX7A2L, ACTN3, AL356481.2, LINC02044, CNOT3, LHX1-DT, LOC105370460, AP001267.4, LTA4H, AF064860.2, AC022367.1, XKR9,
PHF3, TSPAN2, STK38, HERC4, AC104984.2, PDZRN3, LOC105371789, IGHV3-60, AL117382.2, ADAM23, LOC154449, IFRD2, SPATA25, ENSG00000281808, MRGPRG, EN1, LINC01690, AC093591.2, NFATC3, LOC124900297, CIMIP1, RCC2-AS1, RNU2-39P, AC211476.2, ENSG00000231625,
KLF14, ENSG00000279009, HDIP1, GOLM2, THAP4, DDHD1, BICRA, ENSG00000216753, TNPO3, STAT4-AS1, LINC02432, KCNQ4, LINC01101, FZD2, SNORA24, CAMSAP1, ENSG00000264914, ZNF384, AC025162.2, BCL2L13, CWC22, SH3GL1, RNF128, ENSG00000255730, ANGEL1,
GINS4, UNC13B, ENSG00000248101, FGF21, EXOSC8P1, MYNN, ZNF599, ZNF280A, AC018680.1, RCOR2, RNU1-138P, RFTN1, TRGV5P, GPR107, EEA1, ELN-AS1, PKD1L1-AS1, AC004832.4, ENSG00000242737, RNU1-64P, METTL17, VPS26A, RBMXL1, ENSG00000251322, NBPF25P,
SUMO2, CHIC2, CEACAM16, TIAM1, TFAP2C, FUT6, ENSG00000280138, SORCS2, SMIM14-DT, PCDHB16, ENSG00000245059, TAF6, ENSG00000242308, ENSG00000231840, TRPM2, CDK1, AC073842.2, ENSG00000261094, SVIL-AS1, GTSE1-DT, ENSG00000280414, POLR2E, ENSG00000232406, AC104472.1, SCN4A,
MORC1, NFIA-AS2, RNF123, SLC30A4, AC026495.1, FOXJ3, GLIDR, ENSG00000235513, ENSG00000248351, DCAF17, ENTPD6, ZFP36L2, PRMT7, TUBGCP2, AL360270.3, LAMA4, TCP11L2, ENSG00000253348, CD96, CTHRC1, SNORA14B, AGRN, AC016257.1, TBC1D9-AS1, DRG1,
ARPIN-AP3S2, PCNX3, ENSG00000273171, ENSG00000226510, ACE2, PDXP, CDC20-DT, ENSG00000254453, FAM111B, CNOT4P1, MGARP, ENSG00000224911, HPS3, P2RX3, KIF13B, MTRFR, EIF1, ZNF587B, TMEM156, FZD10-AS1, AGBL1, ENSG00000278482, PPP3CC, EEF1A2, ENSG00000238059,
ENSG00000272657, AL359397.1, MAP4K2, ZNF248, PPP3CB, ADAMTS16, CRYZL2P, DIAPH3, REEP2, F11, AC022001.3, UFD1-AS1, TMA16, SV2B, SNX10-AS1, BAK1, MIR4667, ZNF224, IL11RA, SCN3B, ENSG00000283151, ENSG00000272172, LINC02981, RNA5SP414, RPL10A,
GJC3, CD99L2, SAMSN1-AS1, COL16A1, PRPSAP1, NEK11, C9orf43, SGCB, ENSG00000266978, INHBA, PCP4, AC007637.1, C21orf91, ZNF880, ENSG00000253120, ENSG00000237753, LINC01630, SETMAR, SGO1, ENSG00000259280, LOC105373888, FAT1, ENSG00000283117, RASGRP4, MIR181C,
RBM33-DT, SLC25A5P5, BUD13-DT, AC008592.2, KHDC1L, FBXO21, ATP6AP2, XPO4, ADAMTS5, RPL17, MAPK4, ENSG00000188707, AC008440.3, TULP4, KDM7A, MIR6737, ENSG00000279590, DCP1B, AZGP1P2, PARP12, ENSG00000248840, PRICKLE2-AS3, ENSG00000270084, ENSG00000236257, RUFY2,
MIR5008, TBCD, COL4A5, RPL7L1P10, RIMKLA, RP9P, MCM6, ENSG00000279296, AC087273.1, ZNF267, C5orf47, EIF4EBP3, NCF4-AS1, NUP107, PPIL4, ENSG00000259068, ENSG00000262434, FARSB, CHUK, SNED1, TFDP1, SNORD26, EDF1, TYW2, TRBV29-1,
ENSG00000236643, OPCML, POLG2, AL021707.5, SPTBN4, ACO1, ENSG00000268870, HESX1, AL031668.1, MYO15B, LINC01315, RNU6-908P, KMT2C, NELFB, ENSG00000272647, MIR4304, UTP4, TAGLN3, IL13, CFAP44, SLC24A3, SLC46A3, LINC02869, THAP12, LOC124904544,
ENSG00000238221, ENSG00000273712, ENSG00000214646, ENSG00000235214, CEP78, ENSG00000225693, MOV10, MAPK9, RN7SKP232, TUBA3FP, FMO9P, ENSG00000260908, ENSG00000249579, ENSG00000278708, NFKBID, ENSG00000228015, PTMA, ZNF232, TRIOBP, AL672277.1, AC020978.1, DNALI1, TBX21, DDX11-AS1, ZMIZ1-AS1,
MACROH2A2, AC243972.1, IPO9-AS1, SERTM1, WFDC6, SNRNP40, ZNF418, AC231533.1, MT-TR, PRDX5, ANO4, NEURL1, HRAT17, ADORA2A, SBK2, AL353708.3, CSNK2A1, SPINK2, FLOT2, ENSG00000279862, AC010907.1, MAGI3, AC087257.1, AC026124.2, LOC124900890,
RPL27A, AC133919.2, AP005264.4, CLDND2, USP42, BPIFB3, RFK, AL121845.4, AL392083.1, OR7E91P, AL359555.1, ENSG00000234509, AC020656.1, WDR1, GSKIP, RGS17, MCHR2-AS1, AC121338.2, SFPQ, ALPL, TRIM2, DLL3, ZNRF1, ING2-DT, ENSG00000280302,
PMP22, ENSG00000188280, CPEB3, NMB, ZNF487, PSMD6, KIF3A, ZSCAN18, SLC36A4, TWSG1, ENSG00000279370, NME9, AL096677.2, AL121578.3, ENSG00000235819, MSANTD4, MIR3666, F2R, SPATA18, IRX3, RNU6-797P, GABARAP, E2F2, ENSG00000255234, ENSG00000236347,
SLC25A19, BBC3, TMEM67, IFT56, LINC01072, MTND5P19, ENSG00000230570, ZNF217, PPP1R12B, ACOT13, DDX46, ALOX15B, PRIM1, AC022098.2, PRH1, RN7SL621P, TMC5, ENSG00000267099, ENSG00000150526, FBXW7, TRPM1, MC2R, MICA, WDR17, AC083906.3,
PUF60, RPL36AP21, ENSG00000259023, ZSWIM3, ENO2, CREB3L2-AS1, TET1, LY9, GLTP, B4GALNT4, KIAA0586, ENSG00000279306, HTR1A, CYFIP2, AP001062.3, ENSG00000279827, SIGLEC6, AC138207.4, ZNF383, LINC02068, TMC8, RNU2-48P, ATP2A1-AS1, DZIP3, RNVU1-2A,
ENSG00000273004, AC022858.1, DBX2, MTTP, ENSG00000240416, TBC1D25, ZNF608, ST3GAL3, TRAPPC6A, FNIP2, TOPBP1, DCUN1D3, ENSG00000260874, FAM78A, GABRB1, POLL, BCAR3, QPCTL, C4BPB, ENSG00000229068, TLL2, KRT18, SNX29P2, RN7SL634P, AL513320.1,
GUF1, LOC107985433, LRRC75B, RPL22, PDCD6, TRPT1, AC011462.4, TMC7, AP3B1, RPS14, GCC1, NAV1, LINC02945, PIBF1, ENSG00000279353, ARHGAP18, HMBS, EDEM3, PLA2G6, AL512604.3, MEAK7, ENSG00000156273, STMN4, LOC100421142, RASL10B,
LYPD3, ENSG00000229921, CTBP1-DT, EFCAB14, LINC02848, ENSG00000249741, MIR1249, RNA5SP248, ZBTB4, HGH1, TRBV25-1, LEF1-AS1, UBE2Z, RNU6ATAC18P, NAGPA, ENSG00000259925, ASXL2, AGXT, AC015911.2, RNU1-52P, IGFBP5, TRIM59-IFT80, RPL34P6, MIR125B1, EIF4H,
COL20A1, SYCE2, VPS18, CALN1, ZBP1, SLC39A10, ENSG00000215838, ZNF324, LONRF3, YY1, UBQLN1-AS1, COL14A1, LINC01443, LINC00174, HOGA1, HIKESHI, CACTIN-AS1, DGKK, ENSG00000267280, AGO3, TOP1, SPRTN, ENSG00000242527, ETF1, SNORA61,
MSR1, NDUFC2, RNU7-55P, HKDC1, RNU6-566P, TILRLS, ZNF470, TIMM13, NFAT5, MCAM, TNKS, LRRC58, ANXA7, ZFP41, ENSG00000261147, FBXL18, SEC14L5, FASTKD2, PRPF4, AC011595.2, APC2, RN7SL827P, SGSM1, NR5A2, GGTLC2,
CRACR2A, ENSG00000277830, ORC2, LINC00543, ENSG00000267751, AL031651.2, HLA-E, RTEL1-TNFRSF6B, ENSG00000280334, LINC02372, H3C13, SOX9-AS1, AC006449.2, ADGRA1, GALNT11, SLC38A4, ERVE-5, AL451069.2, AKT3, RNU6-789P, LOC124902923, SLC35A5, PCOLCE-AS1, SLC60A1, PRSS30P,
AC012615.4, MOB1A, GPR180, RAB3IP-DT, HOXB5, BTBD1, KIF4A, CD8A, ENSG00000226970, NRTN, ZNF112, PTPMT1, CLNS1A, ENSG00000259950, LINC01445, FAF1, ZNF557, ENSG00000253528, APOLTP, PCBP3, YBX3, LRP1B, COG2, ACBD5, IQCB1,
THAP9-AS1, TRIM39, SMARCA1, LIN7A, ENSG00000253966, AC015813.1, ENSG00000260234, FAABTP, AL807740.1, PHLDB1, AL591926.5, RETSAT, LCLAT1, FBP1, ENSG00000272476, AC004918.4, RN7SL413P, AC087749.2, ATP5MC1, ENSG00000224128, ENSG00000186152, GNAS-AS1, ENSG00000282508, TTC9, LOC101927344,
ENSG00000266086, WDR38, CABLES1, AC023389.1, PTHLH, LINC03021, PPARA, ENSG00000283179, CEACAM5, JCHAIN, IDNK, SH2D5, AP000424.2, MIR4664, HSF1, AKIP1, IFT25, LRRC52-AS1, ENSG00000265028, ENSG00000227492, AC002059.1, FBXO5, ENSG00000226478, KIF27, NCLN,
MT-TK, AC015987.1, IL1RAPL2, ZNF575, FCER2, AXL, RRAGD, MYO1B, RPL28, MLX, SELENOOLP, ENSG00000264300, KIF5B, MUS81, POGLUT1, DDX39A, LSM7, TSPYL6, PDIA4, TBC1D32, LINC02613, PBX1-AS1, FAM162B, MSANTD2, CFAP73,
DDX50, KRTAP9-9, ZNRF2, AC064807.3, CMTM7, TRIM32, LOC105372165, AL157414.1, ZC3H3, ENSG00000278234, ZMYM4, PELO-AS1, LINC02525, CDK7, MIR1470, AL135787.1, DKFZP434A062, TRBV12-2, ACSL6, BRMS1, SPATA4, PNPLA3, SLC25A32, ELMO2, ZNF408,
NAPRT, GMCL1, SEPTIN4-AS1, C11orf52, CAMTA1, SNX7, SLTM, AC010883.1, ZNF670, LMBR1L, ENSG00000272710, MEIS1-AS2, IRAK4, ARPP19, RNU6-310P, SLC39A6, PSMB1, WSCD2, TLX2, ENSG00000218226, ENSG00000279565, ENSG00000224540, HNRNPUL2, TTLL4, AC010976.1,
ZNF410, ENSG00000258595, ABHD3, KRT18P60, LINC03051, ENSG00000268357, ABCC12, ENSG00000276067, TNFRSF10C, LOC101927845, IRF3, EEF1E1, LINC02346, DELE1, ZBTB32, AL050403.2, TVP23A, SLC2A14, EIF4ENIF1, RIIAD1, ENSG00000223473, RC3H1, SERBP1, ELP6, LINC00664,
TRAF3IP2-AS1, TUG1, FOXD1, RNU6ATAC3P, SLC5A10, ENSG00000281873, C1orf167, AP1G2, DPEP1, ENSG00000279093, SHPRH, HSF2, AL008635.1, AC007327.2, FAHD1, RAB38, ODF2-AS1, ATG13, SCARNA13, ZNF519, FBXO4, FZD7, STIL, KIFC1, RNU2-19P,
MAN1A1, NUDT9, SDK2, MIR8083, TPST2, PLSCR2, RNU6-73P, USF1P1, POLR2L, MCTS2, PSMA4, DDN, KCNK12, RGS9, CDX2, ZNF721, LOC124900351, RAD21-AS1, ENSG00000255339, EIF2S2, FOXE1, RNF145, ENSG00000179101, STOM, LINC01104
